Set: Cer(d18:1/14:0)
Species: Homo sapiens
Database: Harmonizome dataset HMDB Metabolites of Enzymes
Link: http://www.hmdb.ca/metabolites/HMDB11773
Set type: metabolite
Association: protein-metabolite associations by manual literature curation
Measurement: association by literature curation

Genes (64):
PIGU, B3GNT5, NPC2, B3GALT5, SMPD1, PIGX, GPAA1, CERK, CD1C, ACER2, SGMS1, ASAH2B, SMPD2, CERT1, GLTP, PIGA, PLEKHA8P1, GBA1, UGCG, GLTPD2, ASAH1, PIGO, PIGK, PIGZ, CD1B,
PIGH, PIGF, PIGB, GBGT1, CD1D, PIGW, PIGS, UGT8, SMPD3, GM2A, PIGP, PIGT, SMPD4, PIGN, SPHK1, ASAH2, NSMAF, PIGQ, CERS5, GALC, CERS1, CPTP, KLRB1, PIGM, GBA2,
CD1E, ABCA7, PIGY, PLEKHA8, PIGC, PIGV, ACER1, SGMS2, PIGL, CD1A, PIGG, SGPL1, ENPP7, LBP
